T-cell activation antigen CD27 (CD27)
Therapeutic Target Database, clinical trial target

Gene: CD27
Synonyms: Tumor necrosis factor receptor superfamily member 7; Tcell activation antigen CD27; TNFRSF7; T14; CD27L receptor; CD27 antigen
Class: Cytokine receptor
Function: May play a role in survival of activated T-cells. May play a role in apoptosis through association with SIVA1. Receptor for CD70/CD27L.

Drugs by highest clinical status
Phase 2: Varlilumab (inhibitor)
Phase 1: CDX-1127 (modulator); CDX-527
